Organism: Homo sapiens
Source: Rat Genome Database disease ontology annotations
Evidence codes: IAGP association of genotype and phenotype

Genes annotated directly (4):
- DNM2 (dynamin 2): IAGP from ClinVar; IAGP from OMIM; IAGP from ClinVar PMID:18414213; 2 more
- MTMR14 (myotubularin related protein 14): IAGP from OMIM; IAGP from ClinVar PMID:28492532
- MYF6 (myogenic factor 6): IAGP from ClinVar PMID:25741868
- TTN (titin): IAGP from ClinVar PMID:25589632

Disease: centronuclear myopathy 1
An autosomal dominant centronuclear myopathy characterized by slowly progressive muscle wasting and weakness involving mainly the limb girdle, trunk, and neck muscles that has material basis in heterozygous mutation in DNM2 on 19p13.2.
Identifier: DOID:0111223
Synonyms: centronuclear myopathy, dominant; CNM1; MTMR14-RELATED CONDITION
Parent terms: is a autosomal dominant centronuclear myopathy; is a congenital structural myopathy
